# Combined immunodeficiency due to partial RAG1 deficiency ORPHA:231154

Organism: Homo sapiens
Source: Enrichr library Orphanet Augmented 2021
Set type: genes associated with a disease
Resource: http://www.orphadata.org/

Genes (101):
ACER2, ADH5, AJUBA, ARHGAP42, ASPM, BUB1, BUB1B, C18orf54, CALR, CCDC15, CCNA2, CCNB1, CCNB2, CCNG1, CCT2, CCT6A, CD2AP, CDC20, CDC25A, CDC25C, CDC45, CDC6, CDCA2, CDK1, CDK2,
CDK6, CEP55, CSNK2A1, CTNNAL1, DCLRE1A, DEPDC1, DESI2, DLGAP5, DNMT3B, DNTT, DSCC1, DTL, DYRK3, E2F7, ECT2, EXO1, GEMIN8P4, GGH, HASPIN, HMMR, HSP90B1, IFT70A, IFTAP, IPO7, IQCH,
JADE3, KDM1A, KDM4D, KIF11, KIF20A, KIF2C, KIF4A, LIN9, LMAN1, LRP5, LRRCC1, LRRIQ3, MELK, MEX3A, MND1, MTFR1, NCAPG, NUF2, OR10R2, PBK, PCNA, PLK4, PLS1, PRRC1, PTPN11,
RAB23, RACGAP1, RAD23B, RAD51AP1, RAD54B, RAG1, RAG2, RRM1, SLC25A15, SMC2, STT3B, SUGCT, TCAF1P1, TMEM135, TOP2A, TPX2, TTK, TYMS, VANGL1, VPREB1, WDHD1, WEE1, ZNF670, ZNF833P, ZNF887P,
ZW10
